Organism: Homo sapiens
Source: miEAA, HMDD precursor

microRNAs (2):
hsa-mir-127, hsa-mir-376a-1

microRNA set: Bone Cancer
